GO0042802 identical protein binding
Homo sapiens, miEAA, miRWalk GO mature

microRNAs (243):
hsa-let-7a-5p, hsa-let-7b-5p, hsa-let-7c-5p, hsa-let-7d-5p, hsa-let-7e-5p, hsa-let-7f-5p, hsa-let-7g-5p, hsa-miR-1-3p, hsa-miR-100-5p, hsa-miR-101-3p, hsa-miR-103a-3p, hsa-miR-106a-5p, hsa-miR-106b-5p, hsa-miR-10a-5p, hsa-miR-10b-5p, hsa-miR-1180-3p, hsa-miR-122-5p, hsa-miR-1225-3p, hsa-miR-1226-3p, hsa-miR-1227-3p, hsa-miR-1229-3p, hsa-miR-124-3p, hsa-miR-125a-3p, hsa-miR-125a-5p, hsa-miR-125b-5p,
hsa-miR-1260b, hsa-miR-1262, hsa-miR-128-3p, hsa-miR-1285-3p, hsa-miR-1296-5p, hsa-miR-1301-3p, hsa-miR-1307-3p, hsa-miR-130a-3p, hsa-miR-130b-3p, hsa-miR-132-3p, hsa-miR-133a-3p, hsa-miR-133b, hsa-miR-136-5p, hsa-miR-138-5p, hsa-miR-139-5p, hsa-miR-142-3p, hsa-miR-143-3p, hsa-miR-145-5p, hsa-miR-146a-5p, hsa-miR-148a-3p, hsa-miR-148b-3p, hsa-miR-149-3p, hsa-miR-149-5p, hsa-miR-150-5p, hsa-miR-152-3p,
hsa-miR-153-3p, hsa-miR-155-5p, hsa-miR-15a-5p, hsa-miR-15b-5p, hsa-miR-16-5p, hsa-miR-17-3p, hsa-miR-17-5p, hsa-miR-181a-3p, hsa-miR-181a-5p, hsa-miR-181b-5p, hsa-miR-181c-5p, hsa-miR-181d-5p, hsa-miR-182-5p, hsa-miR-183-5p, hsa-miR-185-5p, hsa-miR-186-3p, hsa-miR-186-5p, hsa-miR-18a-3p, hsa-miR-18a-5p, hsa-miR-18b-5p, hsa-miR-191-5p, hsa-miR-192-5p, hsa-miR-193a-3p, hsa-miR-193a-5p, hsa-miR-193b-3p,
hsa-miR-194-5p, hsa-miR-195-5p, hsa-miR-196a-5p, hsa-miR-196b-5p, hsa-miR-197-3p, hsa-miR-199a-5p, hsa-miR-199b-5p, hsa-miR-19a-3p, hsa-miR-19b-1-5p, hsa-miR-19b-3p, hsa-miR-200b-3p, hsa-miR-200c-3p, hsa-miR-203a-3p, hsa-miR-204-5p, hsa-miR-205-5p, hsa-miR-206, hsa-miR-20a-3p, hsa-miR-20a-5p, hsa-miR-20b-5p, hsa-miR-21-5p, hsa-miR-210-3p, hsa-miR-211-5p, hsa-miR-212-3p, hsa-miR-214-3p, hsa-miR-215-5p,
hsa-miR-216a-5p, hsa-miR-217-5p, hsa-miR-218-5p, hsa-miR-22-3p, hsa-miR-221-3p, hsa-miR-222-3p, hsa-miR-223-3p, hsa-miR-224-5p, hsa-miR-23a-3p, hsa-miR-23b-3p, hsa-miR-24-2-5p, hsa-miR-24-3p, hsa-miR-25-3p, hsa-miR-26a-5p, hsa-miR-26b-5p, hsa-miR-27a-3p, hsa-miR-27b-3p, hsa-miR-296-3p, hsa-miR-296-5p, hsa-miR-29a-3p, hsa-miR-29b-3p, hsa-miR-29c-3p, hsa-miR-301a-3p, hsa-miR-301b-3p, hsa-miR-302a-3p,
hsa-miR-302b-3p, hsa-miR-302c-3p, hsa-miR-302d-3p, hsa-miR-30a-3p, hsa-miR-30a-5p, hsa-miR-30b-5p, hsa-miR-30c-2-3p, hsa-miR-30c-5p, hsa-miR-30d-5p, hsa-miR-30e-3p, hsa-miR-30e-5p, hsa-miR-31-3p, hsa-miR-31-5p, hsa-miR-3176, hsa-miR-32-5p, hsa-miR-3200-3p, hsa-miR-320a-3p, hsa-miR-320b, hsa-miR-320c, hsa-miR-324-3p, hsa-miR-324-5p, hsa-miR-326, hsa-miR-328-3p, hsa-miR-330-3p, hsa-miR-330-5p,
hsa-miR-331-3p, hsa-miR-335-5p, hsa-miR-339-5p, hsa-miR-33a-5p, hsa-miR-340-5p, hsa-miR-342-3p, hsa-miR-342-5p, hsa-miR-346, hsa-miR-34a-5p, hsa-miR-34b-3p, hsa-miR-34b-5p, hsa-miR-34c-5p, hsa-miR-3605-3p, hsa-miR-361-3p, hsa-miR-361-5p, hsa-miR-3620-3p, hsa-miR-365a-3p, hsa-miR-370-3p, hsa-miR-373-3p, hsa-miR-375-3p, hsa-miR-376a-3p, hsa-miR-376c-3p, hsa-miR-378a-3p, hsa-miR-378a-5p, hsa-miR-380-5p,
hsa-miR-383-5p, hsa-miR-3929, hsa-miR-3943, hsa-miR-421, hsa-miR-423-3p, hsa-miR-423-5p, hsa-miR-424-5p, hsa-miR-425-5p, hsa-miR-429, hsa-miR-433-3p, hsa-miR-449a, hsa-miR-449b-5p, hsa-miR-451a, hsa-miR-454-3p, hsa-miR-455-3p, hsa-miR-455-5p, hsa-miR-483-3p, hsa-miR-484, hsa-miR-485-5p, hsa-mir-491, hsa-miR-491-5p, hsa-miR-497-5p, hsa-miR-500a-3p, hsa-miR-500a-5p, hsa-miR-501-5p,
hsa-miR-504-5p, hsa-miR-505-3p, hsa-miR-505-5p, hsa-miR-520a-3p, hsa-miR-520c-3p, hsa-miR-532-3p, hsa-miR-542-3p, hsa-miR-542-5p, hsa-miR-548b-3p, hsa-miR-548d-3p, hsa-miR-559, hsa-miR-590-3p, hsa-miR-598-3p, hsa-miR-605-5p, hsa-miR-608, hsa-miR-612, hsa-miR-615-3p, hsa-miR-624-5p, hsa-miR-630, hsa-miR-652-3p, hsa-miR-7-5p, hsa-miR-708-5p, hsa-miR-744-5p, hsa-miR-760, hsa-miR-766-3p,
hsa-miR-769-3p, hsa-miR-769-5p, hsa-miR-877-3p, hsa-miR-877-5p, hsa-miR-9-5p, hsa-miR-92a-1-5p, hsa-miR-92a-3p, hsa-miR-92b-3p, hsa-miR-93-3p, hsa-miR-93-5p, hsa-miR-935, hsa-miR-937-3p, hsa-miR-940, hsa-miR-96-5p, hsa-miR-98-5p, hsa-miR-99a-5p, hsa-miR-99b-3p, hsa-miR-99b-5p
